HOXD13 (homeobox D13)
Homo sapiens, ChEA3, GTEx co-expression library

Content: the 300 genes whose expression follows the factor's most closely across GTEx samples

Co-expressed genes (299):
HOXD12, HOXA13, HOXD11, HOXD10, HOXB-AS3, SAXO6, MASP1, HAND1, MAB21L2, EVX2, SMIM28, PLA2G2C, KIZ, TACR2, HOXD9, ROR2, FOXP2, NKX2-3, MID1, NTSR1, HAND2-AS1, LINC01475, ADAM33, GJC1, HOXA11-AS,
LINC01798, PGM5-AS1, NT5DC3, NKX3-2, LINC01797, NXN, ISL1, BAG2, ACTG2, SERTAD4-AS1, FOXF1, LRCH2, FZD7, HAND2, ATP2B4, MRGPRF, FENDRR, SPOP, LIMS2, PTGS1, EVX1, CPA6, TBC1D1, TMEM200B, TES,
GLB1L2, ILK, MYLK, PLA2G4A, PACERR, CHRM2, ANKFY1, PGM5, PTBP2, BMP3, GLI3, FBXL22, MEIS1, RAB23, TEAD3, PTGFRN, CDK8, JCAD, KLHL23, RRP8, NME4, RNF150, PDLIM7, SOCS2-AS1, JAZF1,
CNN1, PBX3, TGFB1I1, LBR, PBX1, USP3-AS1, LINC02135, SMTN, TIPE1, MYL6, SSC5D, WFDC1, ABL1, CACNA1C, ARHGEF25, STON1, SEMA3C, PDZRN3, LINC01082, PLEKHO1, DCHS1, EMILIN1, EBF4, CSRP1, DCP1B,
MEIS2, CACNA1H, KCNMA1, COL24A1, LINC01799, PRSS23, PRICKLE2, SETBP1, SAE1, SUPT20HL1, KANK2, BMPR1A, CDKL1, CAB39L, SVIL, PNCK, CCDC9B, PDZRN4, TSPAN2, GLP2R, HOXA10, GUCY1A1, SEMA3A, MYOCD, HMCN2,
EML1, SYNM, STON1-GTF2A1L, SRF, PARVA, MYH11, OPTC, RSPO2, ZNF219, TNRC18, ZEB1, TAB2, C3orf80, SCMH1, LIPI, GOLPH3, PPP1R12B, PTCHD1, ARHGAP6, COL6A1, KCNQ4, MRGPRF-AS1, BTC, KCNMB1, RASSF3,
NRP2, PDE9A, FXYD6, COL16A1, NPY4R, LRRC3-DT, GTF2A1L, CHD3, HOXB3, TSHZ3, SYDE2, TRMT61A, METTL24, HDAC4, THUMPD1, HOXA11, CHRDL2, DES, SLMAP, PIEZO1, CD27-AS1, TMTC2, MRGPRD, LAMA5, IL17RD,
DENND2B, MANBAL, MICALL1, PRPH, PALLD, CTPS1, ESR1, LINC01778, FGF10-AS1, PDE3B, COL5A1, GLIS1, SLC4A7, DPT, OLFML2A, UBE2Q2, SHISAL1, TSPAN11, RGS10, RAP1A, PHOX2B, COL6A2, CC2D2A, DIP2C, NFATC4,
RPRM, CORO1C, GSTM2, FGF10, THAP8, CALD1, UBXN10, MYL9, CCL11, CCDC69, TRIOBP, ATF4, HEPH, ABCC4, ADGRA2, PRDM8, TSHZ1, AR, LINC01345, ADAMTS9-AS1, TMEM35A, WWTR1, CBFA2T2, LRIG1, KCTD3,
MORN5, SAP30L, PDE5A, TMEM252, SETD1B, PPP1R12A, SLC5A7, KCNH2, TTC28-AS1, CAMK2G, NUMA1, PRUNE2, ZBTB26, HOXB2, DVL3, DHX35, EHBP1L1, SPEG, DIO3OS, VCL, LAYN, BOC, CYP2T1P, NBL1, PTMS,
NEURL1B, ACTN1, COMMD6, VEZF1, OSBPL5, PDLIM4, AADACL4, TTC23, ZNF519, PLXNB3, EPHA3, CCDC102A, INPPL1, DDR2, LANCL3, PPP1R12C, MBD5, PRAC2, ANKRD27, MAF1, NSMCE4A, UNC45A, WNT5B, TEAD2, DIXDC1,
MATN2, GDNF, ZC4H2, EVX1-AS, CBY1, ARRDC4, SOCS2, USP12, ANTXR2, RANBP3, ENOX1, CRTAP, KLHL5, KLHL42, MED22, SRC, FAM114A1, AFAP1, TEAD1, LZTS2, SELENOM, DPYSL3, HOXB4, MSRB3
